# Spastic paraplegia 4, autosomal dominant

Organism: Homo sapiens
Source: DisGeNET, all sources
Class: Disease or Syndrome

Score 0.3 or more (1):
- SPAST (spastin)

Score below 0.1, mostly text-mined (9):
ATL1 HSP90B2P SLC30A6 IFT122 SPG16 REEP1 SPG11 DPY30 NIPA1

UMLS: C1866855
